# GOBP_EXTRASYNAPTIC_SIGNALING_VIA_GABA

Organism: Homo sapiens
Source: MSigDB 2026.2.Hs, GO biological process

extrasynaptic signaling via GABA

Members (8):
GABRA1, GABRA4, GABRA6, GABRB1, GABRB2, GABRB3, GABRD, GABRG2

Exact source: GO:0160001
